Organism: Homo sapiens
Source: Harmonizome dataset Pathway Commons Protein-Protein Interactions
Set type: interacting protein
Association: protein-protein associations from low-throughput or high-throughput protein-protein interaction data
Measurement: association by data aggregation

Genes (15):
AGO1 ATP13A2 NRF1 NUDT3 PABPC1 RAP1GAP SMAD4 SNUPN UBC UBE2D3 YWHAB YWHAE YWHAG YWHAH YWHAZ

Gene list: MEX3B
mex-3 RNA binding family member B. This gene encodes an RNA-binding phosphoprotein that is part of the MEX3 (muscle excess 3) family of translational regulators. The encoded protein contains N-terminal nuclear export and nuclear localization signals and is exported from the cytoplasm to the nucleus. The protein binds to RNA via two KH domains and also colocalizes with MEX3A, Dcp1A decapping factor and Argonaute proteins within P (processing) bodies. [provided by RefSeq, Oct 2012] (NCBI Entrez Gene Database, 84206)
Link: http://www.ncbi.nlm.nih.gov/gene/84206
